Gene set: PMC3040753__F3
Species: Homo sapiens
Database: Harmonizome dataset PFOCR Pathway Figure Associations 2024
Description: Gene Expression Profiling of Vasoregression in the Retina–Involvement of Microglial Cells (Pathway Figure Optical Character Recognition, )
Study: PMC3040753
Link: https://pfocr.wikipathways.org/figures/PMC3040753__F3.html
Set type: pathway
Association: protein-pathway associations extracted from figures in published literature
Measurement: association by literature curation

Genes (15):
HLA-DRB4, CFP, KLK6, SERPINA3, CTSS, LGALS3, EGR1, CD74, B2M, HLA-DPA1, FOS, HLA-DPB1, CP, CFB, C4A
